Organism: Homo sapiens
Source: Harmonizome dataset HMDB Metabolites of Enzymes
Set type: metabolite
Association: protein-metabolite associations by manual literature curation
Measurement: association by literature curation

Genes (34):
APOA1, APOA4, APOA5, APOB, APOC3, APOE, CD36, CEL, CES1, CETP, CPT1A, CPT1B, CPT2, DGAT1, DGAT2, LIPA, LIPC, LIPE, LIPF, LIPG, LPL, MGLL, MOGAT1, MOGAT2, MOGAT3,
MTTP, P4HB, PLB1, PNLIP, PNLIPRP1, PNLIPRP2, PNPLA3, PNPLA4, SLC27A1

Set: TG(18:1(9Z)/18:3(9Z,12Z,15Z)/20:4(8Z,11Z,14Z,17Z))
Link: http://www.hmdb.ca/metabolites/HMDB50176
